Relations of Homo sapiens FGFRL1 in curated interaction databases, through Pathway Commons

FGFRL1 interacts with A2ML1 (BioGRID) [PMID 33961781]; ANGEL1 (IntAct/BioGRID) [PMID 28514442]; ANKHD1 (BioGRID) [PMID 33961781]; ANKRD17 (BioGRID) [PMID 33961781]; AP3B1 (BioGRID) [PMID 33961781]; B3GAT1 (BioGRID) [PMID 34079125]; BACH1 (IntAct/BioGRID) [PMID 28514442]; CD44 (IntAct/BioGRID) [PMID 28514442, 33961781]; CELSR2 (IntAct/BioGRID) [PMID 28514442, 33961781]; CLEC4A (BioGRID) [PMID 33961781]; CLK2 (BioGRID) [PMID 33961781]; CLTCL1 (IntAct/BioGRID) [PMID 28514442]; COPG1 (IntAct/BioGRID) [PMID 28514442]; DCAF1 (IntAct/BioGRID) [PMID 28514442]; DNAAF8 (IntAct/BioGRID) [PMID 28514442, 33961781]; EAF1 (IntAct/BioGRID) [PMID 28514442]; FGF2 (HPRD) [PMID 11418238]; FLG2 (BioGRID) [PMID 33961781]; HAL (BioGRID) [PMID 33961781]; HLA-DPA1 (IntAct/BioGRID) [PMID 28514442]; HNRNPL (BioGRID) [PMID 28611215]; KIAA0232 (IntAct/BioGRID) [PMID 28514442]; KLRG2 (IntAct/BioGRID) [PMID 28514442, 33961781]; KPRP (BioGRID) [PMID 33961781]; KRAS (IntAct/BioGRID) [PMID 30194290].
FGFRL1 interacts with KRT35 (BioGRID) [PMID 33961781]; LRP2 (IntAct/BioGRID) [PMID 28514442]; NRAS (BioGRID) [PMID 30639242]; NRSN1 (BioGRID) [PMID 33961781]; NXF1 (BioGRID) [PMID 22658674]; PCDHGB1 (IntAct/BioGRID) [PMID 28514442]; POF1B (BioGRID) [PMID 33961781]; PPP1R15B (IntAct/BioGRID) [PMID 28514442]; PTPN6 (BioGRID) [PMID 23640895]; RIGI (BioGRID) [PMID 32513696]; RNF4 (BioGRID) [PMID 29180619]; SDC2 (IntAct/BioGRID) [PMID 28514442, 33961781]; SETD1A (BioGRID) [PMID 33961781]; TERF2 (IntAct/BioGRID) [PMID 28514442]; TMED10 (BioGRID) [PMID 33961781]; TMED2 (IntAct/BioGRID) [PMID 28514442, 33961781]; TMED5 (BioGRID) [PMID 33961781]; TNFRSF1B (BioGRID) [PMID 33961781]; TNFSF8 (IntAct/BioGRID) [PMID 28514442, 33961781]; TOP3B (BioGRID) [PMID 35748872]; TRIM44 (IntAct/BioGRID) [PMID 28514442, 33961781]; UBE2O (IntAct/BioGRID) [PMID 28514442, 33961781]; ZZEF1 (IntAct/BioGRID) [PMID 28514442].